Organism: Rattus norvegicus
Source: miEAA, GO Annotations indirect mature

microRNAs (3):
rno-miR-146a-5p, rno-miR-21-5p, rno-miR-29a-3p

microRNA set: heteromeric SMAD protein complex (GO:0071144)
